Organism: Homo sapiens
Source: PTMsigDB
Category: kinase substrate sites curated by PhosphoSitePlus

Substrates and sites (6):
- ACTR2 (actin related protein 2): T238; Y202; T237
- CHUK (component of inhibitor of nuclear factor kappa B kinase complex): S176; S180
- G6PD (glucose-6-phosphate dehydrogenase): S486; S278; S40; S8
- IKBKB (inhibitor of nuclear factor kappa B kinase subunit beta): S177; S181
- NFKB2 (nuclear factor kappa B subunit 2): S870; S866
- NFKBIA (NFKB inhibitor alpha): S32; S36

Kinase: Nik/MAP3K14
